Fluorouracil Metabolism Pathway
Mus musculus, SMPDB, Enrichment Map gene sets

Identifier: SMP0000608
Note: members projected from human orthologs

Genes (1):
Tyms
